microRNA set: negative regulation of Rho protein signal transduction (GO:0035024)
Species: Rattus norvegicus
Database: miEAA, GO Annotations indirect mature

microRNAs (4):
rno-miR-124-3p, rno-miR-127-3p, rno-miR-29b-3p, rno-miR-34a-5p
